Organism: Drosophila melanogaster
Source: FlyEnrichr library GO Biological Process GeneRIF Predicted zscore
Set type: genes predicted for the term from their co-expression with genes already linked to it

Genes (80):
ACC, Acp26Aa, Act88F, Actn, Alas, Aldh, Amph, ATP7, ATPsynF, b, betaTub97EF, bgm, CG33791, CLIP-190, cmb, D2hgdh, speck, eas, Ebp, Eno, Est-6, Fhos, fln, foxo, GluRIIA,
Gpdh1, Gpo1, GstS1, HDAC6, Idh, if, jar, Kank, Lpin, LpR1, mAcon1, Marf, Mbs, Mhc, Mical, mino, Mlp84B, mlt, Mpc1, mxt, nec, Nha2, Nlg1, Npl4, Pax,
Pink1, Plp, RFeSP, Rim2, sals, SdhB, SERCA, sesB, Sesn, sls, Sod2, SPE, Srpk79D, Strn-Mlck, sun, sws, Tg, Tm1, tmod, tn, toc, Tps1, up, Usp47, Vha55,
wat, Wdr62, wupA, Zasp52, Zasp66

Gene list: myofibril assembly (GO:0030239)
